GO term: chromatin-protein adaptor activity
Species: Homo sapiens
Database: Gene Ontology annotations
Description: An adaptor activity that brings together a protein and a region of the chromatin, such as a nucleosome, to establish or maintain the chromatin localization of the protein, or the complex to which it belongs.
Identifier: GO:0140463
Synonyms: chromatin adaptor; chromatin adaptor activity; chromatin receptor; chromatin-protein adaptor; protein-chromatin adaptor activity
Parent terms: is a protein-macromolecule adaptor activity
Child terms with annotated genes: histone reader activity (116); dsDNA-RNA triple helix-forming chromatin adaptor activity (3)
Aspect: molecular function
Evidence codes: EXP inferred from experiment; IBA biological aspect of ancestor; IDA direct assay; IEA electronic annotation; IPI physical interaction; ISS sequence or structural similarity; TAS traceable author statement

Genes annotated directly (28):
- CASC11 (cancer susceptibility 11): enables, IDA (has input PCBP2) PMID:31361039
- EPC1 (enhancer of polycomb 1): enables, IDA PMID:32209463
- ERCC6 (ERCC excision repair 6, chromatin remodeling factor): enables, IDA (has input ERCC8; part of transcription-coupled nucleotide-excision repair) PMID:32355176
- FIRRE (firre intergenic repeating RNA element): enables, IPI with HNRNPU PMID:24463464
- GLYR1 (glyoxylate reductase 1 homolog): enables, IDA (part of transcription initiation-coupled chromatin remodeling; occurs in chromatin; has input KDM1B; has input histone H3-containing nucleosome; directly positively regulates FAD-dependent H3K4me/H3K4me3 demethylase activity) PMID:30970244
- H2AX (H2A.X variant histone): enables, IDA (part of protein localization to site of double-strand break; occurs in site of double-strand break; has input NBN; directly positively regulates chromatin-protein adaptor activity) PMID:12419185; IDA (part of protein localization to site of double-strand break; has input PELI1; directly positively regulates ubiquitin protein ligase activity) PMID:30952868
- HELLS (helicase, lymphoid specific): enables, IDA PMID:31802118; IBA
- HTATSF1 (HIV-1 Tat specific factor 1): enables, IDA (has input TOPBP1) PMID:35597237; IBA
- KLF12 (KLF transcription factor 12): enables, IPI with EP300 (part of mRNA stabilization) PMID:35526050
- LBR (lamin B receptor): enables, IEA
- MALAT1 (metastasis associated lung adenocarcinoma transcript 1): enables, IDA PMID:25155612
- MBD2 (methyl-CpG binding domain protein 2): enables, EXP PMID:25753662; IBA
- MDC1 (mediator of DNA damage checkpoint 1): enables, IDA (part of protein localization to site of double-strand break; has input RNF8; directly positively regulates ubiquitin protein ligase activity) PMID:18006705; IDA (has input NBN; part of protein localization to site of double-strand break) PMID:18411307; IDA (has input NBN; part of protein localization to site of double-strand break) PMID:18582474; IDA (has input NBN; part of protein localization to site of double-strand break) PMID:18583988; 1 more
- MSL2 (MSL complex subunit 2): enables, ISS (part of protein localization to chromatin; has input MSL complex; directly positively regulates histone reader activity)
- NBN (nibrin): enables, IDA (part of protein localization to site of double-strand break; occurs in site of double-strand break; has input Mre11 complex) PMID:18411307; IDA (part of protein localization to site of double-strand break; occurs in site of double-strand break; has input Mre11 complex; directly positively regulates protein serine/threonine kinase activator activity) PMID:18411307; IDA (has input Mre11 complex; part of protein localization to site of double-strand break) PMID:18583988; IDA PMID:19804756; 7 more
- NEAT1 (nuclear paraspeckle assembly transcript 1): enables, IDA PMID:25155612
- PHF13 (PHD finger protein 13): enables, IDA PMID:23034801
- PRDM16 (PR/SET domain 16): enables, ISS
- PTENP1-AS (PTENP1 antisense RNA): enables, IDA (has input EZH2; has input DNMT3A; part of regulatory ncRNA-mediated heterochromatin formation; part of positive regulation of G1/S transition of mitotic cell cycle) PMID:23435381
- RAD17 (RAD17 checkpoint clamp loader component): enables, IDA (has input NBN; part of protein localization to site of double-strand break) PMID:24534091; IBA
- RHNO1 (RAD9-HUS1-RAD1 interacting nuclear orphan 1): enables, IDA (has input POLQ) PMID:37440612
- RPA1 (replication protein A1): enables, IDA (part of protein localization to site of double-strand break; occurs in site of double-strand break; has input HTATSF1; directly positively regulates chromatin-protein adaptor activity) PMID:35597237
- TNRC18 (trinucleotide repeat containing 18): enables, IDA (has input Sin3-type complex; part of protein localization to chromatin; part of transposable element silencing by heterochromatin formation) PMID:37938770
- TOPBP1 (DNA topoisomerase II binding protein 1): enables, IDA (has input checkpoint clamp complex; directly positively regulates protein serine/threonine kinase activity) PMID:17575048; IDA (has input checkpoint clamp complex; directly positively regulates protein serine/threonine kinase activity) PMID:20545769; IDA (has input ATR) PMID:21777809; IDA (has input RAD51) PMID:26811421; 5 more
- TRIM28 (tripartite motif containing 28): enables, IDA (directly positively regulates transcription coactivator activity; directly positively regulates ubiquitin-modified histone reader activity) PMID:38495890; IDA PMID:41109928
- UVSSA (UV stimulated scaffold protein A): enables, IDA (has input transcription factor TFIIH core complex; occurs in site of DNA damage) PMID:32355176
- XIST (X inactive specific transcript): enables, IDA (has input HNRNPU; has input HNRNPK; has input SPEN) PMID:25843628; TAS (part of random inactivation of X chromosome) PMID:32482714; IDA PMID:33268787
- ZNF618 (zinc finger protein 618): enables, IDA PMID:27129234

Genes annotated directly: enables, IBA (10):
- MBD3L1 (methyl-CpG binding domain protein 3 like 1)
- MBD3L2 (methyl-CpG binding domain protein 3 like 2)
- MBD3L5 (methyl-CpG binding domain protein 3 like 5)
- MBD3 (methyl-CpG binding domain protein 3)
- MBD3L4 (methyl-CpG binding domain protein 3 like 4)
- BAZ2A (bromodomain adjacent to zinc finger domain 2A)
- DNTTIP1 (deoxynucleotidyltransferase terminal interacting protein 1)
- MBD3L2B (methyl-CpG binding domain protein 3 like 2B)
- MBD3L3 (methyl-CpG binding domain protein 3 like 3)
- MBD1 (methyl-CpG binding domain protein 1)

Complexes and other annotated entities (1):
- X inactive specific transcript: enables, TAS (part of random inactivation of X chromosome; part of chromosome localization) PMID:31048766

Further genes annotated to more specific terms (115):
ATAD2B ATRX BARD1 BRCA1 BRD1 BRD2 BRD3 BRD4 BRD7 BRD9 BRDT BRPF1 BRPF3 CBX1 CBX2 CBX3 CBX4 CBX5 CBX8 CCDC38 CDY1 CDY2A CDYL CDYL2 CHD1
CHD1L CHD5 CHD8 CXXC1 DNAJC2 DNMT1 DPF2 DPPA3 FGF2 FMR1 H1-2 HDGFL2 HLTF HOTAIR ING1 ING2 ING3 ING4 ING5 JADE1 JADE2 JADE3 JARID2 KDM4A KMT2E
L3MBTL1 L3MBTL2 LRWD1 MBTD1 MECP2 MEG3 MLLT10 MLLT3 MLLT6 MORC3 MORC4 MPHOSPH8 MSH6 MSL3 MSL3B MTF2 NCAPD3 NCAPG2 PARTICL PHF1 PHF14 PHF19 PHF2 PHF8 PHIP
PIH1D1 PWP1 PWWP2A PYGO1 RAG2 RNF169 RRP8 SETDB1 SGF29 SPIN1 SPIN2A SPIN2B SPIN3 SPIN4 STK38 SUV39H1 SUV39H2 SUZ12 TAF1 TAF1L TAF3 TAF7 TDRD3 THAP7 TNF
TONSL TP53BP1 TRIM24 TTLL12 UHRF1 UHRF2 UIMC1 USP15 WDR5 YEATS2 YEATS4 ZCWPW1 ZCWPW2 ZMYND11 ZMYND8
